# congenital diaphragmatic hernia

Organism: Homo sapiens
Source: Harmonizome dataset DISEASES Text-mining Gene-Disease Association Evidence Scores
Set type: disease
Association: gene-disease associations from automated text-mining of biomedical literature
Measurement: association by text-mining

A diaphragm disease characterized by the lack of development of all or part of the diaphragm, which results in an abnormal opening that allows the stomach and intestines to move into the chest cavity and crowd the heart and lungs. (Human Disease Ontology, DOID_3827)

Genes (235):
ZFPM2, STRA6, NR2F2, PAX3, GATA4, TEF, ALDH1A2, DEFB135, HLX, LRTM1, EFNB1, FGF10, YIPF6, DISP1, SFTPB, DEFB134, FGF18, SFTPC, ZNHIT3, TMX3, FBXO28, CCDC102B, DYNLT2, HOMER2, HEPHL1,
TADA2A, SLIT3, NR2F1, PIGW, FGFRL1, HDGFL3, NKX2-1, DDX52, AP3B2, ARRDC4, CDH18, FREM1, NEIL2, DSEL, ELN, GATA6, PINX1, HOXB5, SERPINH1, SF3B4, HCCS, PJA1, SYNRG, BCAS2, GGNBP2,
NOS3, DUSP14, FGF7, MYH4, CPLX3, EDNRA, WNT7B, ACTB, CDH12, SHH, ACTG1, KCNA2, PROS2P, AQP5, PDE5A, LRP2, CDH19, IGLV6-57, STARD8, SCGB1A1, CDH8, SMOX, ARID3B, WT1, HOXA3,
KIF7, GPC6, FBLN5, SCNN1B, CYP26A1, PLAA, ST7, IRX1, SPRY1, FGF9, HOXC4, PAOX, NIPBL, MYL2, LHX1, APLN, ATN1, SCNN1A, FGF1, RASGRP3, WNT2, BMP4, HOXD3, FOXF2, EDN1,
CDK5R1, BMPR2, IRX3, TIMP1, LTBP4, PGRMC1, GCAT, FLT1, HOXB3, CYP26B1, ROBO2, NDST1, GSK3B, FGF6, GPR162, FOXA2, ROBO4, RXRA, RPS17, PPT1, SEMA7A, GRP, PORCN, SIN3A, GJA1,
GPC5, IGLV9-49, LBR, CDH6, TRH, RARS1, ALDH1A3, FZD2, FGFR2, OPHN1, EFEMP2, RARG, OR10K2, PTER, TGFB1, AFP, LAX1, RARB, COL9A1, PIGN, MEF2A, AATF, RAET1E, RBP2, SUMO2,
COL4A2, CPEB1, SPRED1, PRKCZ, MYL3, SCO2, TMEFF2, TINF2, RGS5, PER1, DFFB, VEGFA, DBN1, IGF1, PPCS, CFAP74, ACAP3, ACACA, SLC67A1, HOXA5, ZIC2, FOXD3, CRABP1, MMP2, GREM1,
EYA1, ELF3, TNKS, CLCN3, COL2A1, CALCA, ADH5, NRXN1, KLF5, AGT, MYOG, RBMS1, IGLL5, GPC3, ERAS, EGLN3, FBN1, ABCA3, APLNR, MYEF2, TIMP2, IGF2, PAX6, HYLS1, FDFT1,
HOXA10, REXO1L1P, RGMA, PIDD1, COL11A1, ASPN, MYF5, HTR2A, NSD2, PER2, COL4A1, PRIMA1, JMJD6, UBA52, TIMP3, PTGS1, MEGF6, NPR1, NOVA2, GUCY2C, NR3C1, SLC18A3, SIX1, NGFR, CACNA1S,
MMP9, TIMP4, PROX1, TGFB2, NPPA, MEF2C, BMPR1A, CDH2, ADM, PITX1
